increased ovary secretion
Mus musculus, Mouse Genome Informatics, Mammalian Phenotype annotations of single-gene genotypes

elevation in the production and/or release of hormones from ovarian tissue

Identifier: MP:0014272
Synonyms: elevated ovarian secretion; enhanced ovarian secretion; female hypergonadism
Parent terms: is a abnormal ovary secretion; is a increased sex gland secretion

Genes whose perturbation gives this phenotype (1):
- Chst8 (carbohydrate sulfotransferase 8): Chst8<tm1.1Jub>/Chst8<tm1.1Jub> PMID:18431515
